alpha-mannosidase activity
Aspergillus nidulans FGSC A4, Gene Ontology annotations

Catalysis of the hydrolysis of terminal, non-reducing alpha-D-mannose residues in alpha-D-mannosides.

Identifier: GO:0004559
Parent terms: is a mannosidase activity
Child terms with annotated genes: mannan endo-1,6-alpha-mannosidase activity (5); mannosyl-oligosaccharide mannosidase activity (7)
Aspect: molecular function
Evidence codes: IBA biological aspect of ancestor; IEA electronic annotation; IMP mutant phenotype

Genes annotated directly (2):
- ams1 (alpha-mannosidase): enables, IMP PMID:9451011; IBA; IEA
- ANIA_11163 (uncharacterized protein): enables, IBA

Further genes annotated to more specific terms (11):
- ANIA_00383 (putative mannan endo-1,6-alpha-mannosidase dfgE)
- ANIA_00393 (putative mannan endo-1,6-alpha-mannosidase dfgC)
- ANIA_00551 (glycoside hydrolase family 47 protein)
- ANIA_02045 (glycoside hydrolase family 47 protein)
- ANIA_03049 (putative mannan endo-1,6-alpha-mannosidase dfgD)
- ANIA_03566 (mannosyl-oligosaccharide 1,2-alpha-mannosidase mns1C)
- ANIA_03733 (protein mns1A)
- ANIA_05748 (glycoside hydrolase family 47 protein)
- ANIA_08421 (putative mannan endo-1,6-alpha-mannosidase dfgB)
- ANIA_10345 (glycoside hydrolase family 76 protein)
- mns1B
